Organism: Homo sapiens
Source: Rat Genome Database disease ontology annotations
Evidence codes: EXP inferred from experiment; IAGP association of genotype and phenotype

Genes annotated directly (1):
- TGFBI (transforming growth factor beta induced): EXP from CTD; IAGP from ClinVar; IAGP from OMIM; 1 more

Disease: epithelial basement membrane dystrophy
An epithelial and subepithelial dystrophy that is characterized by sheet-like areas of basement membrane originating from the basal epithelial cells of the corneal epithelium and extending superficially into the epithelium.
Identifier: DOID:0060447
Synonyms: anterior basement membrane corneal dystrophy; Cogan corneal dystrophy; corneal dystrophy, Cogan type; Corneal Dystrophy, Map-Dot-Fingerprint Type; EBMD; map-dot-fingerprint dystrophy of cornea
Parent terms: is a autosomal dominant disease; is a Cogan syndrome; is a epithelial and subepithelial dystrophy
